Organism: Schizosaccharomyces pombe
Source: Gene Ontology annotations
Aspect: biological process
Evidence codes: IMP mutant phenotype

Genes annotated directly (3):
- ofd1 (2-oxoglutarate and Fe(2+) dioxygenase domain-containing protein 1): involved in, IMP (part of cellular response to hyperoxia) PMID:22017871; IMP PMID:29083304
- rhp6 (ubiquitin-conjugating enzyme E2 2): involved in, IMP (part of cellular response to hyperoxia) PMID:22017871
- ubr1 (N-end-recognizing protein, UBR ubiquitin-protein ligase E3 Ubr1): involved in, IMP (part of cellular response to hyperoxia) PMID:22017871

GO term: negative regulation of SREBP signaling pathway
Any process that stops, prevents or reduces the frequency, rate or extent of the SREBP signaling pathway.
Identifier: GO:2000639
Synonyms: negative regulation of SREBP-mediated signaling pathway; negative regulation of SREBP-mediated signalling pathway
Parent terms: is a negative regulation of intracellular signal transduction; is a regulation of SREBP signaling pathway
Regulates: negatively regulates SREBP signaling pathway
